microRNA set: UCP2
Species: Homo sapiens
Database: miEAA, NPInter mature

microRNAs (2):
hsa-miR-1306-3p, hsa-miR-9-5p
